Organism: Homo sapiens
Source: Rat Genome Database disease ontology annotations
Evidence codes: IAGP association of genotype and phenotype

Genes annotated directly (1):
- TAF4B (TATA-box binding protein associated factor 4b): IAGP from ClinVar; IAGP from OMIM; IAGP from ClinVar PMID:25741868; 1 more

Disease: spermatogenic failure 13
A spermatogenic failure that is characterized by autosomal recessive inheritance of azoospermia or oligozoospermia that has material basis in mutation in the TAF4B gene on chromosome 18q11.
Identifier: DOID:0070182
Synonyms: SPGF13; TAF4B-RELATED CONDITION
Parent terms: is a autosomal recessive disease; is a spermatogenic failure
